GO term: pyridoxal binding
Species: Homo sapiens
Database: Gene Ontology annotations
Description: Binding to pyridoxal, 3-hydroxy-5-(hydroxymethyl)-2-methylpyridine-4-carbaldehyde, a form of vitamin B6.
Identifier: GO:0070280
Parent terms: is a cation binding; is a vitamin B6 binding
Aspect: molecular function
Evidence codes: ISS sequence or structural similarity

Genes annotated directly (1):
- GLDC (glycine decarboxylase): enables, ISS
